MRPL33 (Homo sapiens): relations recorded in curated interaction databases

MRPL33 interacts with ATAD3A (IntAct) [PMID 22453275]; AURKAIP1 (IntAct) [PMID 32737313]; CFTR (IntAct) [PMID 36012204]; CHCHD1 (IntAct) [PMID 32737313]; CNTROB (IntAct/BioGRID) [PMID 26496610]; DAP3 (IntAct) [PMID 32737313]; GADD45GIP1 (IntAct/BioGRID) [PMID 25278503, 28892042, 32737313, 33961781]; GFM1 (IntAct) [PMID 32737313]; H1-7 (BioGRID) [PMID 33961781]; HNF4A (BIND) [PMID 14988562]; INS (BioGRID) [PMID 32457219]; LARP7 (BioGRID) [PMID 29845934]; MALSU1 (IntAct) [PMID 28892042]; MAPT (IntAct) [PMID 35063084]; MIEF1 (IntAct) [PMID 28892042]; MRPL1 (IntAct/BioGRID) [PMID 26496610]; MRPL10 (IntAct/BioGRID) [PMID 25278503, 28514442, 28892042, 32737313, 33961781]; MRPL11 (IntAct) [PMID 25278503, 28892042, 32737313]; MRPL12 (IntAct/BioGRID) [PMID 28514442, 32737313, 33961781]; MRPL13 (IntAct/BioGRID) [PMID 25278503, 28892042, 32737313, 33961781]; MRPL14 (IntAct) [PMID 25278503, 28892042, 32737313]; MRPL15 (IntAct) [PMID 25278503, 28892042, 32737313]; MRPL16 (IntAct) [PMID 19497863, 25278503, 28892042, 32737313]; MRPL17 (IntAct) [PMID 25278503, 28892042, 32737313]; MRPL18 (IntAct/BioGRID) [PMID 25278503, 28892042, 33961781].
MRPL33 interacts with MRPL19 (IntAct) [PMID 25278503, 28892042, 32737313]; MRPL2 (IntAct/BioGRID) [PMID 25278503, 28892042, 32737313, 33961781]; MRPL20 (IntAct/BioGRID) [PMID 25278503, 28892042, 32737313, 33961781]; MRPL21 (IntAct) [PMID 25278503, 28892042, 32737313]; MRPL22 (IntAct/BioGRID) [PMID 25278503, 28892042, 33961781]; MRPL23 (IntAct/BioGRID) [PMID 25278503, 28892042, 32737313, 33961781]; MRPL24 (IntAct/BioGRID) [PMID 25278503, 28892042, 32737313, 33961781]; MRPL27 (IntAct/BioGRID) [PMID 19497863, 25278503, 28892042, 32737313, 33961781]; MRPL28 (IntAct/BioGRID) [PMID 25278503, 28892042, 32737313, 33961781]; MRPL3 (IntAct) [PMID 25278503, 28892042, 32737313]; MRPL30 (IntAct/BioGRID) [PMID 25278503, 28892042, 32737313, 33961781]; MRPL32 (IntAct) [PMID 25278503, 28892042, 32737313]; MRPL34 (IntAct) [PMID 25278503, 28892042, 32737313]; MRPL35 (IntAct/BioGRID) [PMID 25278503, 28892042, 32737313, 33961781]; MRPL36 (IntAct) [PMID 25278503, 28892042, 32737313]; MRPL37 (IntAct/BioGRID) [PMID 25278503, 28892042, 32737313, 33961781]; MRPL38 (IntAct) [PMID 25278503, 28892042, 32737313]; MRPL39 (IntAct/BioGRID) [PMID 25278503, 28892042, 32737313, 33961781]; MRPL4 (IntAct/BioGRID) [PMID 19497863, 25278503, 26186194, 28514442, 28892042, 32737313 and 1 more]; MRPL40 (IntAct) [PMID 25278503, 28892042, 32737313]; MRPL41 (IntAct) [PMID 25278503, 28892042, 32737313]; MRPL42 (IntAct/BioGRID) [PMID 25278503, 28514442, 28892042, 32737313, 33961781]; MRPL43 (IntAct) [PMID 25278503, 28892042, 32737313]; MRPL44 (IntAct) [PMID 25278503, 28892042, 32737313]; MRPL45 (IntAct/BioGRID) [PMID 25278503, 28892042, 32737313, 33961781].
MRPL33 interacts with MRPL46 (IntAct) [PMID 25278503, 28892042, 32737313]; MRPL47 (IntAct/BioGRID) [PMID 25278503, 26186194, 28514442, 28892042, 32737313, 33961781]; MRPL48 (IntAct) [PMID 25278503, 28892042, 32737313]; MRPL49 (IntAct) [PMID 25278503, 28892042, 32737313]; MRPL50 (IntAct/BioGRID) [PMID 25278503, 26496610, 28514442, 28892042, 32737313, 33961781]; MRPL51 (IntAct/BioGRID) [PMID 25278503, 28892042, 32737313, 33961781]; MRPL52 (IntAct) [PMID 25278503, 28892042]; MRPL53 (IntAct/BioGRID) [PMID 25278503, 28892042, 32737313, 33961781]; MRPL54 (IntAct) [PMID 28892042, 32737313]; MRPL55 (IntAct) [PMID 28892042, 32737313]; MRPL57 (IntAct) [PMID 25278503, 28892042, 32737313]; MRPL58 (IntAct/BioGRID) [PMID 25278503, 28892042, 32737313, 32877691, 33961781]; MRPL9 (IntAct/BioGRID) [PMID 25278503, 26496610, 28892042, 32737313, 33961781]; MRPS10 (IntAct) [PMID 32737313]; MRPS11 (IntAct) [PMID 32737313]; MRPS12 (IntAct) [PMID 32737313]; MRPS14 (IntAct) [PMID 32737313]; MRPS15 (IntAct) [PMID 32737313]; MRPS16 (IntAct) [PMID 32737313]; MRPS17 (IntAct) [PMID 32737313]; MRPS18A (IntAct/BioGRID) [PMID 25278503, 28892042, 32737313, 33961781]; MRPS18B (IntAct) [PMID 32737313]; MRPS18C (IntAct) [PMID 32737313]; MRPS2 (IntAct) [PMID 32737313]; MRPS21 (IntAct) [PMID 32737313].
MRPL33 interacts with MRPS22 (IntAct) [PMID 32737313]; MRPS23 (IntAct) [PMID 32737313]; MRPS24 (IntAct) [PMID 32737313]; MRPS25 (IntAct) [PMID 32737313]; MRPS26 (IntAct) [PMID 32737313]; MRPS27 (IntAct) [PMID 32737313]; MRPS28 (IntAct) [PMID 32737313]; MRPS30 (IntAct/BioGRID) [PMID 25278503, 26186194, 28514442, 28892042, 32737313, 33961781]; MRPS31 (IntAct) [PMID 32737313]; MRPS33 (IntAct) [PMID 32737313]; MRPS34 (IntAct) [PMID 32737313]; MRPS35 (IntAct) [PMID 32737313]; MRPS5 (IntAct) [PMID 32737313]; MRPS6 (IntAct) [PMID 32737313]; MRPS7 (IntAct) [PMID 32737313]; MRPS9 (IntAct) [PMID 32737313]; MTRES1 (BioGRID) [PMID 27499296, 32877691]; MYC (BioGRID) [PMID 35013218]; MYCN (BioGRID) [PMID 35013218]; NDUFAB1 (IntAct) [PMID 28892042]; NFX1 (BioGRID) [PMID 31059266]; PAXIP1 (BioGRID) [PMID 22990118]; PTCD3 (IntAct) [PMID 32737313]; RBMS2 (BioGRID) [PMID 33961781]; RETREG2 (IntAct/BioGRID) [PMID 26496610].
MRPL33 interacts with RIOK2 (BioGRID) [PMID 36736316]; SNRNP70 (BioGRID) [PMID 29802200]; STAT3 (IntAct) [PMID 34591642]; SYNCRIP (IntAct/BioGRID) [PMID 26496610]; YBX1 (BioGRID) [PMID 33961781]; ZRANB1 (BioGRID) [PMID 35944360].
MRPL33 is in a complex with DAP3 (CORUM) [PMID 14681386]; GADD45GIP1 (IntAct) [PMID 14681455, 25838379, 26789594, 27023846]; KGD4 (CORUM) [PMID 14681386]; LACTB (CORUM) [PMID 14681386]; MRPL1 (IntAct/CORUM) [PMID 14681386, 14681455, 25838379, 26789594, 27023846]; MRPL10 (IntAct/CORUM) [PMID 14681386, 14681455, 25838379, 26789594, 27023846]; MRPL11 (IntAct/CORUM) [PMID 14681386, 14681455, 25838379, 26789594, 27023846]; MRPL12 (IntAct/CORUM) [PMID 14681386, 14681455, 25838379, 26789594, 27023846]; MRPL13 (IntAct/CORUM) [PMID 14681386, 14681455, 25838379, 26789594, 27023846]; MRPL14 (IntAct/CORUM) [PMID 14681386, 14681455, 25838379, 26789594, 27023846]; MRPL15 (IntAct/CORUM) [PMID 14681386, 14681455, 25838379, 26789594, 27023846]; MRPL16 (IntAct/CORUM) [PMID 14681386, 14681455, 25838379, 26789594, 27023846]; MRPL17 (IntAct/CORUM) [PMID 14681386, 14681455, 25838379, 26789594, 27023846]; MRPL18 (IntAct/CORUM) [PMID 14681386, 14681455, 25838379, 26789594, 27023846]; MRPL19 (IntAct/CORUM) [PMID 14681386, 14681455, 25838379, 26789594, 27023846]; MRPL2 (IntAct/CORUM) [PMID 14681386, 14681455, 25838379, 26789594, 27023846]; MRPL20 (IntAct/CORUM) [PMID 14681386, 14681455, 25838379, 26789594, 27023846]; MRPL21 (IntAct/CORUM) [PMID 14681386, 14681455, 25838379, 26789594, 27023846]; MRPL22 (IntAct/CORUM) [PMID 14681386, 14681455, 25838379, 26789594, 27023846]; MRPL23 (IntAct/CORUM) [PMID 14681386, 14681455, 25838379, 26789594, 27023846]; MRPL24 (IntAct/CORUM) [PMID 14681386, 14681455, 25838379, 26789594, 27023846]; MRPL27 (IntAct/CORUM) [PMID 14681386, 14681455, 25838379, 26789594, 27023846]; MRPL28 (IntAct/CORUM) [PMID 14681386, 14681455, 25838379, 26789594, 27023846]; MRPL3 (IntAct/CORUM) [PMID 14681386, 14681455, 25838379, 26789594, 27023846]; MRPL30 (IntAct/CORUM) [PMID 14681386, 14681455, 25838379, 26789594, 27023846].
MRPL33 is in a complex with MRPL32 (IntAct/CORUM) [PMID 14681386, 14681455, 25838379, 26789594, 27023846]; MRPL34 (IntAct/CORUM) [PMID 14681386, 14681455, 25838379, 26789594, 27023846]; MRPL35 (IntAct/CORUM) [PMID 14681386, 14681455, 25838379, 26789594, 27023846]; MRPL36 (IntAct/CORUM) [PMID 14681386, 14681455, 25838379, 26789594, 27023846]; MRPL37 (IntAct/CORUM) [PMID 14681386, 14681455, 25838379, 26789594, 27023846]; MRPL38 (IntAct/CORUM) [PMID 14681386, 14681455, 25838379, 26789594, 27023846]; MRPL39 (IntAct/CORUM) [PMID 14681386, 14681455, 25838379, 26789594, 27023846]; MRPL4 (IntAct/CORUM) [PMID 14681386, 14681455, 25838379, 26789594, 27023846]; MRPL40 (IntAct/CORUM) [PMID 14681386, 14681455, 25838379, 26789594, 27023846]; MRPL41 (IntAct/CORUM) [PMID 14681386, 14681455, 25838379, 26789594, 27023846]; MRPL42 (IntAct/CORUM) [PMID 14681386, 14681455, 25838379, 26789594, 27023846]; MRPL43 (IntAct/CORUM) [PMID 14681386, 14681455, 25838379, 26789594, 27023846]; MRPL44 (IntAct/CORUM) [PMID 14681386, 14681455, 25838379, 26789594, 27023846]; MRPL45 (IntAct/CORUM) [PMID 14681386, 14681455, 25838379, 26789594, 27023846]; MRPL46 (IntAct/CORUM) [PMID 14681386, 14681455, 25838379, 26789594, 27023846]; MRPL47 (IntAct/CORUM) [PMID 14681386, 14681455, 25838379, 26789594, 27023846]; MRPL48 (IntAct/CORUM) [PMID 14681386, 14681455, 25838379, 26789594, 27023846]; MRPL49 (IntAct/CORUM) [PMID 14681386, 14681455, 25838379, 26789594, 27023846]; MRPL50 (IntAct/CORUM) [PMID 14681386, 14681455, 25838379, 26789594, 27023846]; MRPL51 (IntAct/CORUM) [PMID 14681386, 14681455, 25838379, 26789594, 27023846]; MRPL52 (IntAct/CORUM) [PMID 14681386, 14681455, 25838379, 26789594, 27023846]; MRPL53 (IntAct/CORUM) [PMID 14681386, 14681455, 25838379, 26789594, 27023846]; MRPL54 (IntAct/CORUM) [PMID 14681386, 14681455, 25838379, 26789594, 27023846]; MRPL55 (IntAct/CORUM) [PMID 14681386, 14681455, 25838379, 26789594, 27023846]; MRPL57 (IntAct) [PMID 14681455, 25838379, 26789594, 27023846].
MRPL33 is in a complex with MRPL58 (IntAct) [PMID 14681455, 25838379, 26789594, 27023846]; MRPL9 (IntAct/CORUM) [PMID 14681386, 14681455, 25838379, 26789594, 27023846]; MRPS10 (CORUM) [PMID 14681386]; MRPS11 (CORUM) [PMID 14681386]; MRPS12 (CORUM) [PMID 14681386]; MRPS14 (CORUM) [PMID 14681386]; MRPS15 (CORUM) [PMID 14681386]; MRPS16 (CORUM) [PMID 14681386]; MRPS17 (CORUM) [PMID 14681386]; MRPS18A (IntAct/CORUM) [PMID 14681386, 14681455, 25838379, 26789594, 27023846]; MRPS18B (CORUM) [PMID 14681386]; MRPS18C (CORUM) [PMID 14681386]; MRPS2 (CORUM) [PMID 14681386]; MRPS21 (CORUM) [PMID 14681386]; MRPS22 (CORUM) [PMID 14681386]; MRPS23 (CORUM) [PMID 14681386]; MRPS24 (CORUM) [PMID 14681386]; MRPS25 (CORUM) [PMID 14681386]; MRPS26 (CORUM) [PMID 14681386]; MRPS27 (CORUM) [PMID 14681386]; MRPS28 (CORUM) [PMID 14681386]; MRPS30 (IntAct/CORUM) [PMID 14681386, 14681455, 25838379, 26789594, 27023846]; MRPS31 (CORUM) [PMID 14681386]; MRPS33 (CORUM) [PMID 14681386]; MRPS34 (CORUM) [PMID 14681386].
MRPL33 is in a complex with MRPS35 (CORUM) [PMID 14681386]; MRPS5 (CORUM) [PMID 14681386]; MRPS6 (CORUM) [PMID 14681386]; MRPS7 (CORUM) [PMID 14681386]; MRPS9 (CORUM) [PMID 14681386].